Organism: Xenopus tropicalis
Source: Alliance of Genome Resources disease annotations
Evidence codes: IEA electronic annotation

Associated genes (1):
- mcm10 (minichromosome maintenance 10 replication initiation factor): implicated via orthology, IEA based on MCM10 (Hsa)

Disease: immunodeficiency 80
A primary immunodeficiency disease that is characterized by variable manifestations and that has material basis in compound heterozygous mutation in the MCM10 gene on chromosome 10p13.
Identifier: DOID:0061051
Synonyms: IMD80; immunodeficiency 80 with or without cautosomal recessive inheritancediomyopathy; immunodeficiency-80 with or without congenital cardiomyopathy; MCM10 deficiency
Parent terms: is a autosomal recessive disease; is a primary immunodeficiency disease
